# Embryonic fibroblast

Organism: Mus musculus
Source: miEAA, TransmiR Tissues precursor

microRNAs (946):
mmu-mir-486b, mmu-mir-7578, mmu-mir-761, mmu-mir-6975, mmu-mir-7a-1, mmu-mir-6933, mmu-mir-1963, mmu-mir-1190, mmu-mir-8119, mmu-mir-615, mmu-mir-669a-9, mmu-mir-214, mmu-mir-6934, mmu-mir-208b, mmu-mir-128-1, mmu-mir-290b, mmu-mir-361, mmu-mir-5129, mmu-mir-328, mmu-mir-7018, mmu-mir-5112, mmu-mir-7674, mmu-mir-6954, mmu-mir-7229, mmu-mir-6404,
mmu-mir-1249, mmu-mir-7219, mmu-mir-374b, mmu-mir-6516, mmu-mir-341, mmu-mir-7081, mmu-mir-206, mmu-mir-6347, mmu-mir-684-2, mmu-mir-6540, mmu-mir-3064, mmu-mir-466q, mmu-mir-713, mmu-mir-7093, mmu-mir-33, mmu-mir-7087, mmu-mir-669j, mmu-mir-1892, mmu-mir-3066, mmu-mir-3068, mmu-mir-7223, mmu-mir-3062, mmu-mir-503, mmu-mir-12197, mmu-mir-7659,
mmu-mir-188, mmu-mir-6350, mmu-mir-145a, mmu-mir-6898, mmu-mir-7227, mmu-mir-15a, mmu-mir-30d, mmu-mir-6951, mmu-mir-130c, mmu-mir-6364, mmu-mir-12195, mmu-mir-7049, mmu-mir-1928, mmu-mir-6970, mmu-mir-8093, mmu-mir-1896, mmu-mir-6769b, mmu-mir-1982, mmu-mir-669a-8, mmu-mir-12200, mmu-mir-199a-2, mmu-mir-6969, mmu-mir-710, mmu-mir-182, mmu-mir-8115,
mmu-mir-7231, mmu-mir-3108, mmu-mir-191, mmu-mir-7051, mmu-mir-93, mmu-mir-301a, mmu-mir-7059, mmu-mir-6925, mmu-mir-6938, mmu-mir-449c, mmu-mir-5625, mmu-mir-5116, mmu-mir-8100, mmu-mir-6539, mmu-mir-5623, mmu-mir-7648, mmu-mir-6363, mmu-mir-23a, mmu-mir-7660, mmu-mir-8118, mmu-mir-6390, mmu-mir-669n, mmu-mir-5627, mmu-mir-7b, mmu-mir-5113,
mmu-mir-320, mmu-mir-542, mmu-mir-674, mmu-mir-7046, mmu-mir-467c, mmu-mir-6926, mmu-mir-6976, mmu-mir-466b-4, mmu-mir-3967, mmu-mir-466g, mmu-mir-181b-1, mmu-mir-22, mmu-mir-6897, mmu-mir-6935, mmu-mir-207, mmu-mir-7655, mmu-mir-5107, mmu-mir-6989, mmu-mir-1962, mmu-mir-196a-2, mmu-mir-6939, mmu-mir-3960, mmu-mir-100, mmu-mir-1966, mmu-mir-132,
mmu-mir-7670, mmu-mir-346, mmu-mir-1932, mmu-mir-155, mmu-mir-6956, mmu-mir-669a-4, mmu-mir-8111, mmu-mir-7031, mmu-mir-8114, mmu-mir-1298, mmu-mir-669a-2, mmu-mir-466f-4, mmu-mir-8108, mmu-mir-9718, mmu-mir-7115, mmu-mir-12191, mmu-mir-126b, mmu-mir-6399, mmu-mir-12186, mmu-mir-6405, mmu-mir-125b-1, mmu-mir-592, mmu-mir-26a-2, mmu-mir-139, mmu-mir-669p-1,
mmu-mir-6928, mmu-mir-763, mmu-mir-3063, mmu-mir-664, mmu-mir-338, mmu-mir-707, mmu-mir-5121, mmu-mir-6955, mmu-mir-1907, mmu-mir-6936, mmu-mir-876, mmu-mir-6953, mmu-mir-7005, mmu-mir-7003, mmu-mir-7050, mmu-mir-25, mmu-mir-6909, mmu-mir-7011, mmu-mir-6392, mmu-mir-9b-1, mmu-mir-467a-6, mmu-mir-331, mmu-mir-3084-1, mmu-mir-466d, mmu-mir-1947,
mmu-mir-6386, mmu-mir-5128, mmu-mir-8109, mmu-mir-3097, mmu-mir-194-1, mmu-mir-130b, mmu-mir-466i, mmu-mir-7237, mmu-mir-330, mmu-mir-12188, mmu-mir-5132, mmu-mir-1951, mmu-mir-7012, mmu-mir-6418, mmu-mir-7080, mmu-mir-6990, mmu-mir-501, mmu-mir-3103, mmu-mir-183, mmu-mir-3552, mmu-mir-568, mmu-mir-6992, mmu-mir-6541, mmu-mir-34c, mmu-mir-12196,
mmu-mir-691, mmu-mir-6239, mmu-mir-1291, mmu-mir-5626, mmu-mir-196a-1, mmu-mir-7064, mmu-mir-6959, mmu-mir-6993, mmu-mir-3083b, mmu-mir-669o, mmu-mir-6967-1, mmu-mir-124-3, mmu-mir-6371, mmu-mir-7671, mmu-mir-6406, mmu-mir-7687, mmu-mir-6408, mmu-mir-721, mmu-mir-16-1, mmu-mir-6905, mmu-let-7c-2, mmu-mir-7006, mmu-mir-10a, mmu-mir-1943, mmu-mir-496b,
mmu-mir-5123, mmu-mir-7022, mmu-mir-7656, mmu-mir-6403, mmu-mir-762, mmu-mir-759, mmu-mir-669a-12, mmu-mir-466b-5, mmu-mir-122b, mmu-mir-8095, mmu-mir-504, mmu-mir-335, mmu-mir-1950, mmu-mir-6997, mmu-mir-7235, mmu-mir-378a, mmu-mir-682, mmu-mir-7118, mmu-mir-872, mmu-mir-8096, mmu-mir-5134, mmu-let-7c-1, mmu-mir-3473f, mmu-mir-505, mmu-mir-1938,
mmu-mir-7233, mmu-mir-5622, mmu-mir-466c-2, mmu-mir-5124a, mmu-mir-6988, mmu-mir-7062, mmu-mir-195a, mmu-mir-6963, mmu-mir-1934, mmu-mir-137, mmu-mir-378c, mmu-mir-340, mmu-mir-6941, mmu-mir-6995, mmu-mir-7680, mmu-mir-185, mmu-mir-6349, mmu-mir-9-3, mmu-mir-34b, mmu-mir-7240, mmu-mir-7073, mmu-mir-6945, mmu-mir-486a, mmu-mir-5110, mmu-mir-6394,
mmu-mir-1946b, mmu-mir-709, mmu-mir-7652, mmu-mir-12202, mmu-mir-467d, mmu-mir-8113, mmu-mir-7000, mmu-mir-2861, mmu-mir-6996, mmu-mir-7023, mmu-mir-344f, mmu-mir-3102, mmu-mir-8105, mmu-mir-6937, mmu-mir-1948, mmu-mir-694, mmu-mir-669m-2, mmu-mir-7009, mmu-mir-467a-4, mmu-mir-5122, mmu-mir-7089, mmu-mir-499, mmu-mir-6377, mmu-mir-212, mmu-mir-7076,
mmu-mir-466f-1, mmu-mir-1668, mmu-mir-669h, mmu-mir-27a, mmu-mir-96, mmu-mir-466b-6, mmu-mir-6966, mmu-mir-7224, mmu-mir-9769, mmu-mir-6346, mmu-mir-6942, mmu-mir-24-2, mmu-mir-12182, mmu-mir-1843b, mmu-mir-7054, mmu-mir-148b, mmu-mir-8112, mmu-mir-652, mmu-mir-6968, mmu-mir-103-2, mmu-mir-8092, mmu-mir-103-1, mmu-mir-770, mmu-mir-1224, mmu-mir-147,
mmu-mir-1964, mmu-mir-370, mmu-mir-19a, mmu-mir-297a-4, mmu-mir-686, mmu-mir-8097, mmu-mir-324, mmu-mir-7027, mmu-mir-3101, mmu-mir-6991, mmu-mir-7001, mmu-mir-6980, mmu-mir-7013, mmu-mir-467e, mmu-mir-6949, mmu-mir-6910, mmu-mir-5108, mmu-mir-7020, mmu-mir-1967, mmu-mir-6950, mmu-mir-7236, mmu-mir-423, mmu-mir-6973a, mmu-mir-467a-8, mmu-mir-218-1,
mmu-mir-6913, mmu-mir-7044, mmu-mir-6948, mmu-mir-30a, mmu-mir-130a, mmu-mir-6538, mmu-mir-12205, mmu-mir-7688, mmu-mir-467a-3, mmu-mir-466h, mmu-mir-7663, mmu-mir-7034, mmu-mir-7002, mmu-mir-802, mmu-mir-6919, mmu-mir-7029, mmu-mir-7015, mmu-mir-3535, mmu-mir-7060, mmu-mir-5114, mmu-mir-7676-2, mmu-mir-6929, mmu-mir-6899, mmu-mir-3105, mmu-mir-7677,
mmu-mir-28b, mmu-mir-5100, mmu-mir-3065, mmu-mir-3061, mmu-mir-7048, mmu-mir-7676-1, mmu-mir-339, mmu-mir-3473c, mmu-mir-365-2, mmu-mir-7025, mmu-mir-193b, mmu-mir-6900, mmu-mir-219a-1, mmu-mir-669a-3, mmu-mir-7672, mmu-mir-3154, mmu-mir-6920, mmu-mir-3086, mmu-mir-574, mmu-mir-6932, mmu-mir-6999, mmu-mir-101b, mmu-mir-143, mmu-mir-23b, mmu-mir-7651,
mmu-mir-6385, mmu-mir-2139, mmu-mir-5615-1, mmu-mir-12190, mmu-mir-877, mmu-mir-12198, mmu-mir-5618, mmu-mir-6946, mmu-mir-29b-2, mmu-mir-1942, mmu-mir-7007, mmu-mir-669e, mmu-mir-1258, mmu-mir-484, mmu-mir-92b, mmu-mir-344d-1, mmu-mir-3089, mmu-mir-697, mmu-mir-376c, mmu-mir-6927, mmu-mir-7681, mmu-mir-6917, mmu-mir-12203, mmu-mir-7214, mmu-mir-7069,
mmu-mir-5131, mmu-mir-21a, mmu-mir-8110, mmu-mir-7082, mmu-mir-546, mmu-let-7b, mmu-mir-129-1, mmu-mir-670, mmu-mir-467a-5, mmu-mir-7243, mmu-mir-8120, mmu-mir-29b-1, mmu-mir-345, mmu-mir-3084-2, mmu-mir-6391, mmu-mir-7664, mmu-mir-28c, mmu-mir-5616, mmu-mir-1912, mmu-mir-6931, mmu-mir-7650, mmu-mir-26b, mmu-mir-7085, mmu-mir-676, mmu-mir-20a,
mmu-mir-6546, mmu-mir-1198, mmu-mir-3071, mmu-mir-5617, mmu-mir-124b, mmu-mir-5101, mmu-mir-5710, mmu-mir-873a, mmu-mir-6952, mmu-mir-669c, mmu-mir-7212, mmu-mir-6345, mmu-mir-7040, mmu-mir-12194, mmu-mir-6414, mmu-mir-700, mmu-let-7g, mmu-mir-1199, mmu-mir-7668, mmu-mir-8094, mmu-mir-344d-2, mmu-mir-3057, mmu-mir-7014, mmu-mir-6397, mmu-mir-24-1,
mmu-mir-1931, mmu-mir-1839, mmu-mir-3109, mmu-mir-6912, mmu-mir-6921, mmu-mir-7070, mmu-mir-1a-1, mmu-mir-29a, mmu-mir-1981, mmu-mir-6337, mmu-mir-706, mmu-mir-7053, mmu-mir-10b, mmu-mir-12201, mmu-mir-5046, mmu-mir-6348, mmu-mir-3471-1, mmu-mir-129-2, mmu-mir-1911, mmu-mir-3058, mmu-mir-511, mmu-mir-6998, mmu-mir-3113, mmu-mir-711, mmu-mir-376b,
mmu-mir-421, mmu-mir-6986, mmu-mir-12183, mmu-mir-669a-11, mmu-mir-6907, mmu-mir-7065, mmu-mir-448, mmu-mir-3099, mmu-mir-466e, mmu-mir-31, mmu-mir-3104, mmu-mir-6420, mmu-mir-1936, mmu-mir-5126, mmu-mir-467a-9, mmu-mir-12179, mmu-mir-671, mmu-mir-1933, mmu-mir-1930, mmu-mir-3075, mmu-mir-5125, mmu-mir-133b, mmu-mir-5615-2, mmu-mir-344i, mmu-mir-425,
mmu-mir-344-1, mmu-mir-30e, mmu-mir-466b-1, mmu-mir-764, mmu-mir-301b, mmu-mir-675, mmu-mir-6398, mmu-mir-466c-3, mmu-mir-6368, mmu-mir-466n, mmu-mir-702, mmu-mir-196b, mmu-mir-466a, mmu-mir-6380, mmu-mir-105, mmu-mir-6984, mmu-mir-32, mmu-mir-3081, mmu-mir-21c, mmu-mir-6417, mmu-mir-3093, mmu-mir-6940, mmu-mir-6987, mmu-mir-7657, mmu-mir-1897,
mmu-mir-6374, mmu-mir-466b-8, mmu-mir-693, mmu-mir-297c, mmu-mir-219c, mmu-mir-181b-2, mmu-mir-152, mmu-mir-7077, mmu-mir-6924, mmu-mir-7682, mmu-mir-7088, mmu-mir-7036b, mmu-mir-6353, mmu-mir-101a, mmu-mir-687, mmu-mir-3088, mmu-mir-500, mmu-mir-669d-2, mmu-mir-6906, mmu-mir-466o, mmu-mir-1956, mmu-mir-375, mmu-mir-297b, mmu-mir-7689, mmu-mir-677,
mmu-mir-3083, mmu-mir-449b, mmu-mir-300, mmu-mir-3100, mmu-mir-6537, mmu-mir-466b-2, mmu-mir-3094, mmu-mir-3471-2, mmu-mir-6335, mmu-mir-6340, mmu-mir-1954, mmu-mir-7045, mmu-mir-3074-2, mmu-mir-194-2, mmu-mir-3473g, mmu-mir-8107, mmu-mir-7047, mmu-mir-203, mmu-mir-466m, mmu-mir-7665, mmu-mir-3076, mmu-mir-128-2, mmu-mir-6981, mmu-mir-1949, mmu-mir-667,
mmu-mir-133a-2, mmu-mir-654, mmu-mir-7094-1, mmu-mir-6982, mmu-mir-6967-2, mmu-mir-7225, mmu-mir-497a, mmu-mir-7068, mmu-mir-3971, mmu-mir-3112, mmu-mir-9-1, mmu-mir-701, mmu-mir-5104, mmu-mir-12193, mmu-mir-7008, mmu-let-7e, mmu-mir-1192, mmu-mir-491, mmu-mir-669f, mmu-mir-7091, mmu-mir-3067, mmu-mir-669i, mmu-mir-296, mmu-mir-344g, mmu-mir-34a,
mmu-mir-6958, mmu-mir-7116, mmu-mir-3079, mmu-mir-6402, mmu-mir-1904, mmu-mir-7026, mmu-let-7a-2, mmu-mir-3473e, mmu-mir-7061, mmu-mir-9768, mmu-mir-181a-2, mmu-mir-3069, mmu-mir-669k, mmu-mir-126a, mmu-mir-192, mmu-mir-3569, mmu-mir-3966, mmu-mir-3087, mmu-mir-3073b, mmu-let-7f-2, mmu-mir-218-2, mmu-mir-7021, mmu-mir-669l, mmu-mir-16-2, mmu-mir-532,
mmu-mir-6961, mmu-mir-199b, mmu-mir-6366, mmu-mir-1271, mmu-mir-6918, mmu-mir-7067, mmu-mir-7220, mmu-mir-7024, mmu-mir-193a, mmu-mir-6339, mmu-mir-7083, mmu-mir-7042, mmu-mir-6922, mmu-mir-669a-6, mmu-mir-467a-1, mmu-mir-669a-1, mmu-mir-7117, mmu-mir-205, mmu-mir-6914, mmu-mir-669m-1, mmu-mir-136, mmu-mir-455, mmu-mir-7678, mmu-mir-98, mmu-mir-450a-1,
mmu-mir-7039, mmu-mir-7004, mmu-mir-6962, mmu-mir-7218, mmu-mir-12192, mmu-mir-7078, mmu-mir-1970c, mmu-mir-3091, mmu-mir-3572, mmu-mir-27b, mmu-mir-3098, mmu-mir-6902, mmu-mir-466f-3, mmu-mir-151, mmu-mir-19b-1, mmu-mir-190a, mmu-mir-6971, mmu-mir-7071, mmu-mir-6904, mmu-mir-12178, mmu-mir-7072, mmu-mir-8106, mmu-mir-5619, mmu-mir-6974, mmu-mir-8116,
mmu-mir-7662, mmu-mir-6372, mmu-mir-695, mmu-mir-6358, mmu-mir-692-2, mmu-mir-1898, mmu-mir-7661, mmu-mir-467b, mmu-mir-1894, mmu-mir-150, mmu-mir-6407, mmu-mir-7654, mmu-mir-7226, mmu-mir-7647, mmu-mir-669a-5, mmu-mir-133a-1, mmu-mir-466l, mmu-mir-1264, mmu-mir-6978, mmu-mir-3618, mmu-mir-7667, mmu-mir-8098, mmu-mir-1b, mmu-mir-7213, mmu-mir-7075,
mmu-mir-190b, mmu-mir-210, mmu-mir-6409, mmu-mir-106b, mmu-mir-135b, mmu-mir-1968, mmu-mir-125b-2, mmu-mir-760, mmu-mir-146b, mmu-mir-6481, mmu-mir-1902, mmu-mir-6930, mmu-mir-466c-1, mmu-mir-1955, mmu-mir-3106, mmu-mir-1905, mmu-mir-6908, mmu-mir-7038, mmu-mir-6901, mmu-mir-1187, mmu-mir-292b, mmu-mir-1843a, mmu-mir-7222, mmu-mir-1960, mmu-mir-466b-3,
mmu-mir-3964, mmu-mir-5136, mmu-mir-678, mmu-mir-6915, mmu-mir-12187, mmu-mir-297a-3, mmu-mir-29c, mmu-mir-181a-1, mmu-mir-3060, mmu-mir-15b, mmu-mir-7032, mmu-mir-1945, mmu-mir-186, mmu-mir-92a-1, mmu-mir-1306, mmu-mir-467a-7, mmu-mir-5098, mmu-mir-1958, mmu-mir-7057, mmu-mir-432, mmu-mir-1188, mmu-mir-5620, mmu-mir-7037, mmu-mir-7646, mmu-mir-466b-7,
mmu-mir-6715, mmu-mir-3962, mmu-mir-140, mmu-mir-344b, mmu-mir-8103, mmu-mir-3474, mmu-mir-6359, mmu-mir-6896, mmu-mir-211, mmu-mir-703, mmu-mir-1191b, mmu-mir-7679, mmu-mir-342, mmu-mir-6376, mmu-mir-1900, mmu-mir-215, mmu-mir-30c-2, mmu-mir-582, mmu-mir-669p-2, mmu-mir-107, mmu-mir-6964, mmu-mir-3095, mmu-mir-7119, mmu-mir-669a-7, mmu-mir-450a-2,
mmu-mir-101c, mmu-mir-6352, mmu-mir-7017, mmu-mir-5118, mmu-mir-7090, mmu-mir-1231, mmu-mir-7666, mmu-mir-6973b, mmu-mir-187, mmu-mir-7084, mmu-mir-3080, mmu-mir-466j, mmu-mir-7066, mmu-mir-7063, mmu-mir-12184, mmu-mir-1941, mmu-mir-7016, mmu-mir-7030, mmu-mir-6923, mmu-mir-7658, mmu-mir-6903, mmu-mir-17, mmu-mir-1247, mmu-mir-7653, mmu-mir-6911,
mmu-mir-376a, mmu-mir-3074-1, mmu-mir-383, mmu-mir-5709, mmu-mir-7079, mmu-mir-8104, mmu-mir-8099-1, mmu-mir-7055, mmu-mir-698, mmu-mir-7043, mmu-mir-467a-2, mmu-mir-28a, mmu-mir-6960, mmu-mir-449a, mmu-mir-6943, mmu-mir-326, mmu-mir-6365, mmu-mir-7649, mmu-mir-598, mmu-mir-7019, mmu-mir-7035, mmu-mir-7033, mmu-mir-149, mmu-mir-7074, mmu-mir-705,
mmu-mir-18a, mmu-mir-882, mmu-mir-450b, mmu-mir-5104b, mmu-mir-5133, mmu-mir-199a-1, mmu-mir-767, mmu-mir-351, mmu-mir-350, mmu-mir-5135, mmu-mir-7675, mmu-mir-7092, mmu-mir-3077, mmu-mir-1903, mmu-mir-3092, mmu-mir-718, mmu-mir-6400, mmu-mir-297a-2, mmu-mir-1901, mmu-mir-6965, mmu-mir-6947, mmu-mir-12181, mmu-mir-3620, mmu-mir-680-2, mmu-mir-1a-2,
mmu-mir-6916, mmu-mir-497b, mmu-mir-6369, mmu-mir-6994, mmu-mir-1927, mmu-mir-669b, mmu-mir-6387, mmu-mir-3473d, mmu-mir-7041, mmu-mir-3082, mmu-mir-6416, mmu-mir-7669, mmu-mir-26a-1, mmu-mir-2137, mmu-mir-138-2, mmu-mir-1929, mmu-mir-6983, mmu-mir-8102, mmu-mir-6977, mmu-mir-5106, mmu-mir-129b, mmu-mir-362, mmu-mir-5624, mmu-mir-692-1, mmu-mir-8101,
mmu-mir-1893, mmu-mir-6957, mmu-mir-708, mmu-mir-466f-2, mmu-mir-6944, mmu-mir-12180, mmu-mir-684-1, mmu-mir-3473a, mmu-mir-6236, mmu-mir-298, mmu-mir-5130, mmu-mir-6985, mmu-mir-669a-10, mmu-mir-99a, mmu-mir-125a, mmu-mir-744, mmu-mir-483, mmu-mir-7028, mmu-mir-322, mmu-mir-692-3, mmu-mir-7036a, mmu-mir-1983, mmu-mir-8090, mmu-mir-343, mmu-mir-466p,
mmu-mir-434, mmu-mir-6362, mmu-mir-6367, mmu-mir-669g, mmu-mir-12185, mmu-mir-6979, mmu-mir-99b, mmu-mir-688, mmu-mir-7052, mmu-mir-467a-10, mmu-let-7i, mmu-mir-704, mmu-mir-148a, mmu-mir-1953, mmu-mir-5103, mmu-mir-719, mmu-mir-1906-1, mmu-mir-5621, mmu-mir-30c-1, mmu-mir-1970b, mmu-mir-669d
